positive regulation of cortisol biosynthetic process
Mus musculus, Gene Ontology annotations

Any process that activates or increases the frequency, rate or extent of cortisol biosynthetic process.

Identifier: GO:2000066
Synonyms: positive regulation of cortisol biosynthesis; positive regulation of cortisol formation; positive regulation of cortisol synthesis
Parent terms: is a positive regulation of glucocorticoid biosynthetic process; is a positive regulation of alcohol biosynthetic process; is a regulation of cortisol biosynthetic process
Regulates: positively regulates cortisol biosynthetic process
Aspect: biological process
Evidence codes: IEA electronic annotation; ISO sequence orthology; ISS sequence or structural similarity

Genes annotated directly (1):
- Wnt4 (WNT family member 4): involved in, ISS; IEA; ISO
